Organism: Homo sapiens
Source: Harmonizome dataset Pathway Commons Protein-Protein Interactions
Set type: interacting protein
Association: protein-protein associations from low-throughput or high-throughput protein-protein interaction data
Measurement: association by data aggregation

Genes (55):
- KIF20B (kinesin family member 20B)
- ELP4 (elongator acetyltransferase complex subunit 4)
- RING1 (ring finger protein 1)
- PABPC1 (poly(A) binding protein cytoplasmic 1)
- PHC2 (polyhomeotic homolog 2)
- CEP135 (centrosomal protein 135)
- YBX1 (Y-box binding protein 1)
- H4C6 (H4 clustered histone 6)
- CBX6 (chromobox 6)
- BPTF (bromodomain PHD finger transcription factor)
- SSB (small RNA binding exonuclease protection factor La)
- TOPAZ1 (testis and ovary specific TOPAZ 1)
- H1-10 (H1.10 linker histone)
- IGF2BP2 (insulin like growth factor 2 mRNA binding protein 2)
- H2BC3 (H2B clustered histone 3)
- SCML2 (Scm polycomb group protein like 2)
- ILF2 (interleukin enhancer binding factor 2)
- NOA1 (nitric oxide associated 1)
- BRWD1 (bromodomain and WD repeat domain containing 1)
- KRI1 (KRI1 homolog)
- KNL1 (kinetochore scaffold 1)
- ILF3 (interleukin enhancer binding factor 3)
- H1-4 (H1.4 linker histone, cluster member)
- H2AC4 (H2A clustered histone 4)
- CUL4A (cullin 4A)
- PPP1R3A (protein phosphatase 1 regulatory subunit 3A)
- DACT1 (dishevelled binding antagonist of beta catenin 1)
- COPS6 (COP9 signalosome subunit 6)
- H1-2 (H1.2 linker histone, cluster member)
- AHDC1 (AT-hook DNA binding motif containing 1)
- ZMYM4 (zinc finger MYM-type containing 4)
- LAS1L (LAS1 like ribosome biogenesis factor)
- NUMA1 (nuclear mitotic apparatus protein 1)
- MOV10 (Mov10 RNA helicase)
- ZNF33A (zinc finger protein 33A)
- ZNF33B (zinc finger protein 33B)
- ERCC6L2 (ERCC excision repair 6 like 2)
- RAD17 (RAD17 checkpoint clamp loader component)
- GNL3 (G protein nucleolar 3)
- ESF1 (ESF1 nucleolar pre-rRNA processing protein)
- CEP350 (centrosomal protein 350)
- CHAF1A (chromatin assembly factor 1 subunit A)
- NCOR2 (nuclear receptor corepressor 2)
- IGF2BP1 (insulin like growth factor 2 mRNA binding protein 1)
- LTV1 (LTV1 ribosome biogenesis factor)
- RNF2 (ring finger protein 2)
- DNMT1 (DNA methyltransferase 1)
- ALYREF (Aly/REF export factor)
- RTL9 (retrotransposon Gag like 9)
- NUCLEOLIN (nucleolin multifunctional protein)
- UBE2O (ubiquitin conjugating enzyme E2 O)
- IGF2BP3 (insulin like growth factor 2 mRNA binding protein 3)
- H3-4 (H3.4 histone, cluster member)
- KHDRBS1 (KH RNA binding domain containing, signal transduction associated 1)
- ULK2 (unc-51 like autophagy activating kinase 2)

Gene set: DCAF12L2
DDB1 and CUL4 associated factor 12-like 2. This gene encodes a member of the WD repeat protein family. WD repeats are minimally conserved regions of approximately 40 amino acids typically bracketed by Gly-His and Trp-Asp (GH-WD), which may facilitate formation of heterotrimeric or multi-protein complexes. Members of this family are involved in a variety of cellular processes, including cell cycle progression, signal transduction, apoptosis, and gene regulation. This gene appears to represent an intronless retrocopy of a related multi-exon gene located on chromosome 9. However, the CDS of this intronless gene remains intact, it is conserved in other mammalian species, it is known to be transcribed, and it is therefore thought to encode a functional protein. [provided by RefSeq, May 2010] (NCBI Entrez Gene Database, 340578)
Link: http://www.ncbi.nlm.nih.gov/gene/340578
